Organism: Homo sapiens
Source: Harmonizome dataset HMDB Metabolites of Enzymes
Set type: metabolite
Association: protein-metabolite associations by manual literature curation
Measurement: association by literature curation

Genes (34):
- APOA1 (apolipoprotein A1)
- APOA4 (apolipoprotein A4)
- APOA5 (apolipoprotein A5)
- APOB (apolipoprotein B)
- APOC3 (apolipoprotein C3)
- APOE (apolipoprotein E)
- CD36 (CD36 molecule (CD36 blood group))
- CEL (carboxyl ester lipase)
- CES1 (carboxylesterase 1)
- CETP (cholesteryl ester transfer protein)
- CPT1A (carnitine palmitoyltransferase 1A)
- CPT1B (carnitine palmitoyltransferase 1B)
- CPT2 (carnitine palmitoyltransferase 2)
- DGAT1 (diacylglycerol O-acyltransferase 1)
- DGAT2 (diacylglycerol O-acyltransferase 2)
- LIPA (lipase A, lysosomal acid type)
- LIPC (lipase C, hepatic type)
- LIPE (lipase E, hormone sensitive type)
- LIPF (lipase F, gastric type)
- LIPG (lipase G, endothelial type)
- LPL (lipoprotein lipase)
- MGLL (monoglyceride lipase)
- MOGAT1 (monoacylglycerol O-acyltransferase 1)
- MOGAT2 (monoacylglycerol O-acyltransferase 2)
- MOGAT3 (monoacylglycerol O-acyltransferase 3)
- MTTP (microsomal triglyceride transfer protein)
- P4HB (prolyl 4-hydroxylase subunit beta)
- PLB1 (phospholipase B1)
- PNLIP (pancreatic lipase)
- PNLIPRP1 (pancreatic lipase related protein 1)
- PNLIPRP2 (pancreatic lipase related protein 2 (gene/pseudogene))
- PNPLA3 (patatin like domain 3, 1-acylglycerol-3-phosphate O-acyltransferase)
- PNPLA4 (patatin like domain 4, phospholipase and triacylglycerol lipase)
- SLC27A1 (solute carrier family 27 member 1)

Set: TG(22:2(13Z,16Z)/18:3(9Z,12Z,15Z)/22:2(13Z,16Z))
Link: http://www.hmdb.ca/metabolites/HMDB54571
